# NCCMPNST1C1

Organism: Homo sapiens
Source: Harmonizome dataset DepMap CRISPR Gene Dependency
Set type: cell line
Association: gene-cell line associations by sensitivity of cell line to gene knockdown
Measurement: relative cell proliferation

Malignant Peripheral Nerve Sheath Tumor cell line (Cancer Dependency Map)

Genes (351):
WNT10A SMARCAL1 DNPEP PRKAG3 LANCL1 PECR NHEJ1 RESP18 BRI3BP ROPN1B TRAK2 AIFM2 GPBAR1 HERC1 FANCG ZBTB47 TMBIM1 OR6C75 SMCHD1 FANCE TASOR TERF2IP DES FBXL20 TMEM123
FBXO10 CXCR2 RIPOR1 CCDC13 SHISA6 DNPH1 RP9 USF2 FTO LASP1 FANCC B3GNT4 PSME3IP1 TOMM5 SIVA1 FANCA KRTAP19-5 RFLNA TMEM116 ELK3 KIF24 GLIPR1L2 ABCB9 PAQR4 TMCO6
TRMT2A HHAT PDCD4 CAMP CHMP1A WDR62 TMEM169 TMEM79 CASP10 IL11RA CBX1 SSTR4 MORC2 COX7A1 ELK4 TNFRSF13C IGFBP2 SMARCC1 RPEL1 ITGB3 DRG2 BICDL2 TRMT44 EXOG GANAB
POLE4 RNF38 PIK3C2G ETAA1 TMA7 CISD3 CISH SCLY BCL7A ZNF430 NBN GTF2H5 RBPMS2 TSSK6 PRAMEF2 OR1L1 GLIS2 CEP68 PLEK DCAF4L1 CCSER1 NHLH2 GSTT2B HTR3A DNAH9
HEATR6 SHF RBM5 LUZP4 FRAT2 RGR CHAD IP6K1 MYH1 FOXJ1 PCGF2 EEF1AKMT1 AGBL2 G2E3 C2orf80 ATP13A1 MAPKAPK3 PROS1 DCLRE1C MIEF2 ZDHHC12 ATF7IP NANOGNB DNAJC12 FNDC3B
CA3 NKX3-1 GTF3C6 PDZK1 CLEC3B OR8B8 OR11H6 OXSM CNEP1R1 USP19 TMEM115 CORO7 RHEX SIRT4 PDGFRB TPM2 ALS2CL GID4 FBXW10 FAAP24 TRIP6 ZNF219 ANKRD27 INHA SLC45A3
GASK1A NAP1L1 DCAF10 TNFRSF12A FAM149B1 CCDC38 CNTRL HIP1R MDC1 DUSP7 GNAI2 CFAP100 COIL BZW1 TP53AIP1 CHRM4 GRHPR SLC9C1 APTX UPK1A ALCAM CASKIN1 ASPRV1 AASDH NDST1
CFAP251 UCN2 SPMAP1 POTEM PIK3C2B GABBR2 LRRC43 GNAI3 LRP11 GLP2R ZBTB34 SPARCL1 SULT2A1 OR4M1 CRYM FBXO41 HNRNPH3 SPEG GAA CKMT2 CLDN9 MORN4 KIAA1671 SGO2 PPIL3
ZNF420 IKBIP MLLT6 CHST11 DSCC1 SOCS7 USP12 HSPB1 NMNAT3 DOCK7 CACNB1 SUPT3H DRAM1 VSIG1 CDK3 MECR MED25 VIL1 TNMD APEH FANCF SHANK1 TXNDC15 NXPE3 RETREG3
SUMO1 CLUH TMCC3 STK36 RILPL1 FAM117A CCL23 GBA2 POLE3 FANCM JUN ZC4H2 TAF9B CENPX MAIP1 PRR5 KDM5A RNF123 CNOT4 KLHL21 YIF1A LRRC73 CSRP1 BCL2L12 ZNF599
DCN GJA5 LAMB2 THAP6 IVD WFDC2 HPD BAZ1A MFSD11 SACS GLIPR2 FAABTP CD3D ZBTB5 CMSS1 XYLT1 COMMD2 FLNB VAMP5 ATRX LMNA SCNM1 RNF26 CEP112 SELENOO
CAPNS2 DMAC2L CDCA3 SPINK7 PAGE2 CACNB4 C3orf38 CDC25A CGNL1 TEDC2 CCDC42 MPO AKR1B10 SLC25A28 TRIR TSTD2 TMEM161A TEDC1 ZNF281 SIRPD HTN3 FEM1B OR1F1 CAMK2A ZNF511
TCTN3 KPNA2 UNC5C BCAR3 IGFL4 SPATA2L SAFB TMEM8B IL31 FAAP100 GMEB1 SGMS2 MTTP PDX1 TMEM14A PRADC1 CELF1 NOSIP GALR3 TEX264 FOXL2NB FAM91A1 SLC34A2 TMOD4 SHCBP1
TDRD6 NEIL3 CCDC144A SNX6 CCL4 CMTR2 CNN2 PINX1 CXCL6 SEC14L4 TM9SF2 VCAN ZNF737 GPBP1 HCRTR1 RLIM IHO1 GJA3 CNR1 OR56B1 LMNB1 LYPD5 ZCCHC7 GATAD2A SEC62
MEGF9

Link: https://depmap.org/portal/cell_line/ACH-002799
